Ca2+ activated K+ channels
Homo sapiens, Harmonizome dataset Reactome Pathways

Link: http://www.reactome.org/PathwayBrowser/#/R-HSA-1296052
Set type: pathway
Association: protein-pathway associations from curated pathways
Measurement: association by literature curation

Genes (9):
KCNMB4, KCNN1, KCNMB2, KCNMB1, KCNMB3, KCNMA1, KCNN4, KCNN2, KCNN3
